Organism: Rattus norvegicus
Source: Rat Genome Database disease ontology annotations
Evidence codes: ISO sequence orthology

Genes annotated directly (1):
- Dyrk1b (dual specificity tyrosine phosphorylation regulated kinase 1B): ISO from OMIM; ISO from ClinVar PMID:17576681

Disease: abdominal obesity-metabolic syndrome 3
An abdominal obesity-metabolic syndrome that has material basis in heterozygous mutation in the DYRK1B gene on chromosome 19q13.
Identifier: DOID:0060612
Synonyms: AOMS3; central obesity, type 2 diabetes, hypertension, and early-onset coronary artery disease; DYRK1B-related condition
Parent terms: is a abdominal obesity-metabolic syndrome
